transcription initiation at RNA polymerase II promoter
Saccharomyces cerevisiae S288C, Gene Ontology annotations

A transcription initiation process that takes place at a RNA polymerase II gene promoter. Messenger RNAs (mRNA) genes, as well as some non-coding RNAs, are transcribed by RNA polymerase II.

Identifier: GO:0006367
Synonyms: transcription initiation from Pol II promoter; transcription initiation from RNA polymerase II promoter
Parent terms: is a DNA-templated transcription initiation; part of transcription by RNA polymerase II
Child terms with annotated genes: transcription open complex formation at RNA polymerase II promoter (5); transcriptional start site selection at RNA polymerase II promoter (8); transcription initiation-coupled chromatin remodeling (7); RNA polymerase II preinitiation complex assembly (41)
Aspect: biological process
Evidence codes: IBA biological aspect of ancestor; IDA direct assay; IEA electronic annotation; IGI genetic interaction; IMP mutant phenotype; IPI physical interaction; NAS non-traceable author statement

Genes annotated directly (33):
- TOA2 (transcription initiation factor IIA subunit gamma): involved in, IDA PMID:7862117; IEA
- TFG1 (transcription factor IIF subunit TFG1): involved in, IDA PMID:1331084; IDA PMID:18362165; IMP PMID:18362165; NAS PMID:27193681; 2 more
- RPB10 (DNA-directed RNA polymerase core subunit RPB10): involved in, IDA PMID:2179949
- TFB1 (TFIIH/NER complex subunit TFB1): involved in, IDA PMID:19818408
- SSL1 (TFIIH/NER complex subunit SSL1): involved in, IDA PMID:19818408; IBA; IEA
- RPB7 (DNA-directed RNA polymerase II subunit RPB7): involved in, IDA PMID:11087726; IDA PMID:2179949; IBA; IEA
- TFA1 (transcription factor TFIIE subunit TFA1): involved in, IDA PMID:22751016; IEA; IBA
- RPB5 (DNA-directed RNA polymerase core subunit RPB5): involved in, IDA PMID:2179949; IEA
- KIN28 (TFIIH complex serine/threonine-protein kinase subunit KIN28): involved in, IDA PMID:11839796; IDA PMID:19818408; IBA
- RPO26 (DNA-directed RNA polymerase core subunit RPO26): involved in, IDA PMID:2179949
- SSL2 (TFIIH/NER complex ATPase/helicase subunit SSL2): involved in, IDA PMID:19818408; IMP PMID:25775526; IEA; IBA
- CCL1 (TFIIH complex kinase subunit CCL1): involved in, IDA PMID:11839796; IDA PMID:19818408; IBA
- TAF14 (TATA-binding protein-associated factor TAF14): involved in, IDA PMID:1331084; NAS PMID:27193681; IDA PMID:35970389
- SSU72 (RNA polymerase II subunit A C-terminal domain phosphatase): involved in, IGI with RPB2 PMID:11046131; IPI with RPB2 PMID:11046131
- TOA1 (transcription initiation factor IIA large subunit): involved in, IDA PMID:7862117; IEA; IBA
- RPB2 (DNA-directed RNA polymerase II core subunit RPB2): involved in, IDA PMID:2179949; IBA; IEA
- TFG2 (transcription factor IIF subunit TFG2): involved in, IDA PMID:1331084; IDA PMID:18362165; NAS PMID:27193681; IEA; 1 more
- TFA2 (transcription factor TFIIE subunit TFA2): involved in, IDA PMID:22751016; IEA; IBA
- DST1 (transcription elongation factor DST1): involved in, IMP PMID:15767671; IDA PMID:17901206; IGI with SOH1 PMID:17901206; IMP PMID:17901206
- TFB5 (TFIIH complex subunit TFB5): involved in, IDA PMID:19818408; IDA PMID:30905750; IEA
- RPB3 (DNA-directed RNA polymerase II core subunit RPB3): involved in, IDA PMID:2179949
- RPO21 (DNA-directed RNA polymerase II core subunit RPO21): involved in, IDA PMID:2179949; IEA
- TFB6 (TFIIH complex subunit TFB6): involved in, IDA PMID:19818408
- RPC10 (DNA-directed RNA polymerase core subunit RPC10): involved in, IDA PMID:2179949
- TFB3 (TFIIH/NER complex subunit TFB3): involved in, IDA PMID:11839796; IDA PMID:19818408; IBA
- TFB2 (TFIIH/NER complex subunit TFB2): involved in, IDA PMID:19818408; IBA
- RAD3 (TFIIH/NER complex ATP-dependent 5'-3' DNA helicase subunit RAD3): involved in, IDA PMID:19818408
- RPB4 (DNA-directed RNA polymerase II subunit RPB4): involved in, IDA PMID:11087726; IDA PMID:2179949; IBA
- SRB4 (Srb4p): involved in, IMP PMID:16263706
- RPB11 (DNA-directed RNA polymerase II core subunit RPB11): involved in, IDA PMID:2179949
- RPB8 (DNA-directed RNA polymerase core subunit RPB8): involved in, IDA PMID:2179949
- RPB9 (DNA-directed RNA polymerase II core subunit RPB9): involved in, IDA PMID:2179949; IMP PMID:7800482; IBA
- TFB4 (TFIIH/NER complex subunit TFB4): involved in, IDA PMID:19818408; IBA

Genes annotated directly: involved in, IBA (6):
TAF4 TAF5 MED8 TAF10 ROX3 TAF2

Genes annotated directly: involved in, IEA (5):
- SPT15 (TATA-binding protein)
- TAF11 (TATA-binding protein-associated factor TAF11)
- TAF13 (Taf13p)
- TAF6 (TATA-binding protein-associated factor TAF6)
- TAF7 (TATA-binding protein-associated factor TAF7)

Complexes and other annotated entities (5):
- DNA-directed RNA polymerase II complex: involved in, IDA PMID:2179949
- General transcription factor complex TFIIE: involved in, IDA PMID:22751016
- General transcription factor complex TFIIK: involved in, IDA PMID:11839796
- General transcription factor TFIIF complex: involved in, NAS PMID:27193681
- General transcription factor TFIIH complex: involved in, IDA PMID:19818408

Further genes annotated to more specific terms (36):
RGR1 NUT2 YTA7 REB1 TAF1 ELF1 MED2 HOT1 SUA7 MED11 MED6 HMO1 SET3 TAF12 SRB5 SWR1 SPT16 SRB6 NUT1 BUR6 MED1 NCB2 CSE2 TAF9 GAL11
PGD1 MED7 DAL81 SNF2 SRB7 MED4 SOH1 SWD3 SIN4 SRB2 NHP6A
